Transcription factor: ZNF576 (zinc finger protein 576)
Species: Homo sapiens
Database: ChEA3, GTEx co-expression library
Content: the 300 genes whose expression follows the factor's most closely across GTEx samples

Co-expressed genes (300):
MBLAC1 IRF2BP1 PELI3 FIZ1 ZNF771 NABP2 ZNF285 AMIGO1 FAM50B MYPOP SMIM8 EID2 KPTN UCK1 LINC01963 TMEM240 ZNF48 UBQLN2 RNF41 TMEM161B-DT BCDIN3D-AS1 POLR3F MON1A FDX2 RITA1
KLHL22 UBE2L3 SNAPC5 NKIRAS1 KLC2 ZNF425 PSPN MKKS THAP10 PRRT3 LYSMD1 SMIM13 IMMP1L LINC02693 ZNF542P TUSC2 PPP1R3F RIPPLY2 TERF2 KBTBD6 AP4S1 ABHD14A ERAL1 LAGE3 EID2B
TRIM23 SLC35B4 KYAT1 ZNF835 ELP3 C12orf43 C11orf68 MICU1 APBB1 TMEM81 ACTL6B DNAJC27-AS1 POMGNT2 KHDC1 ZFP1 WDR83 TTC7B ZNF582-DT SLC45A1 BOLA3-DT GNRHR2 KCTD8 B4GALNT1 MLF2 PHAX
POP7 TMEM25 MRFAP1L1 ATP2B2 SPTBN4 NUDCD3 MSANTD4 UBE2V2 CIDECP1 ZNF74 CAMTA1 COA5 COPS7A KCTD6 SNRNP25 KIAA0513 PEX12 MAPT GPRASP3 NAT14 FAM241B LINC01750 VCF2 SCN2B STUB1
ZNF696 SNHG33 PARK7 RPS6KL1 ELP6 GPR158 AP3B2 CAMK2B MRPS26 ORC4 ZNF30 PIGX BEND6 RPAP2 ROGDI DYNC1I1 COA6 NGRN VPS72 AJM1 FOXD4 REEP2 GSK3A MAPK9 CLIP3
LYSMD2 STX1B PPP2R5B CCDC106 SAMD14 ENTREP3 PAK5 LHFPL4 ATP2B3 TTBK1 TTC1 RCOR2 ZNF420 UQCC6 CALM1 LINC01003 FOXRED1 SDHAF1 SLC12A5 ZNF547 DGCR5 AMER3 CENPBD2P MAPRE3 GIN1
POLR3K KLC1 FAM171A2 FAM131B MANEAL PRRT1 HDHD2 CEND1 NDRG3 SALL2 PPP3CB TRIM46 CPT1C SCN8A KCNA1 UNC13A HPF1 TUBA8 ALKBH4 MLST8 RIT2 FBXL15 KCTD2 ZKSCAN5 KCNT1
SV2A RHBDL1 GNB5 ADD2 METTL6 TSPYL3 PHYHIP SNAP25-AS1 C19orf25 ARMC1 CDK5 BSN SYT12 MRPS17 FAM217B ZNF32 FAXC C3orf18 TSPYL1 RBM34 IQSEC2 CACNG2 GPHN BAZ2A ENO2
ARL3 SBK1 ZNF510 UBAP1L KIF1B EML4 POLR2F GNAZ GTF2H5 DYNLL2 ATP6V1G2 NEURL1 STXBP1 PURG LZTS3 EEF1AKMT1 SH3GL2 ANKRD46 PPM1H CLVS1 SYT3 THYN1 TMEM74 ZNF517 PDZD7
ZFP36L2 GPR19 HTR5A-AS1 SERGEF OSER1-DT RGS7 MDP1 ELAVL3 CRTC1 CLVS2 CHST10 KCNA2 GDAP1L1 CNKSR2 ATP6V0E2 AMPH CNTNAP1 KCNQ2 MRPL57 CACNA1B ZNF470 ACOT8 HTR5A KRT222 FBXL18
TRUB2 UBE2QL1 NDRG4 CD99L2 KCNJ9 SLC35F3 ADGRB3 RALYL ANK2 ZFP82 DNAJC12 FRRS1L NMNAT2 KNDC1 TCEAL2 TRIM9 ATP6V0A1 NKAPD1 CDIP1 OTUD6B-AS1 GFER KIFBP UNC80 TCEAL6 FBXO44
RNPS1 KCND2 SEZ6 ZSCAN16-AS1 SOBP ZNF583 SNAP91 RAB39B PANX2 RTN1 PDXP HCG17 BMERB1 METTL26 SCN1B MTMR9 PRR36 PRRT2 DCTN3 SCAMP5 ZFP37 ZNF428 MTMR7 SVOP TUBGCP4
